GO term: regulation of zinc ion transport
Species: Canis lupus familiaris
Database: Gene Ontology annotations
Description: Any process that modulates the frequency, rate or extent of the directed movement of zinc ions (Zn2+) into, out of or within a cell, or between cells, by means of some agent such as a transporter or pore.
Identifier: GO:0071579
Parent terms: is a regulation of metal ion transport
Regulates: regulates zinc ion transport
Child terms with annotated genes: regulation of zinc ion transmembrane transport (1); negative regulation of zinc ion transport (1)
Aspect: biological process
Evidence codes: IEA electronic annotation

Genes annotated directly (1):
- SLC30A6 (solute carrier family 30 member 6): involved in, IEA

Further genes annotated to more specific terms (1):
- SLC30A1 (solute carrier family 30 member 1)
